GTEx Testis 20-29 vs 70-79
Homo sapiens, Enrichr library GTEx Aging Signatures 2021

Set type: genes differentially expressed between older and younger samples
Resource: https://gtexportal.org/

Up-regulated or higher (250):
OR52V1P MTND2P15 HLA-DQB1-AS1 LOC100419786 CXADRP1 HBA1 CPA3 RPL23AP1 HTD2 MFAP5 HBB LINC01668 RNU4ATAC FERP1 RPL23AP57 NDUFB5P2 SMARCE1P1 AHCYP7 DCSTAMP KRT24 IL6 OR2W5 MT1JP PRY KCTD14
TMEM248P1 RPL13P8 LOC100288570 EDA2R RFPL4AP4 FGF7P6 RPS7P14 LAX1 MTND1P8 CCL19 LOC100421364 LOC101928748 LINC02471 HBG1 FAM30A ENPP7P8 RPS2P5 BRAFP1 H4C2 OR10V1 BMX CXCL14 IL33R OR52U1P RN7SL464P
MYCNUT LRRC19 OR52E5 ADAMTS1 BTNL3 SMN2 RN7SL475P SFRP2 SLC9B1P3 TSPY10 BCL2A1 GAPDHP15 CH507-42P11.6 HPGDS RN7SL130P LINC01014 MBD3L2 CXCL1 CCRL2 CD69 RPL9P33 SNORA18 SLC5A4-AS1 GPR171 GNLY
APOD CXCL11 FCN1 LINC00676 S100A12 ANGPTL7 RPL7AP31 RNU2-6P TOMM22P2 LOC100287856 DDX11L9 CH25H RPS15AP29 COL4A2-AS1 LINC02349 PTCHD4 LOC100421100 ACTBP12 ALAS2 RNY1P16 APELA TAS2R3 CT45A10 RPL17P29 BMS1P9
INGX FAM236D LINC02126 HSP90AB7P SYNPR ADAMTS9 HMGB1P46 ODAM F11 LINC01264 KAT7P1 LINC01697 RPS3AP25 BHLHE22 RPL22P19 CST7 CRLF2 OR7E12P PRELP HMGB3P10 RN7SKP66 MT1A EHD4-AS1 RPL4P2 PGAM4
LINC02539 SND1-IT1 HOXD10 OR52J1P MILR1 RN7SL75P RPS27AP11 LOC100421511 RN7SKP10 RPL35AP29 RPL21P80 COL10A1 C14orf180 LINC02909 CASP4LP HBG2 GDF15 FGF23 RN7SL330P OR10T2 RNVU1-22 RIPOR3-AS1 RPS4XP6 OR10V2P OR2AE1
BMS1P22 LOC100422622 SRGN SERTM2 RN7SL233P RPS10P24 PRELID3BP5 RPSAP53 LOC100132242 MT1X CXCL2 VN1R12P CXCL10 RN7SL15P SOX2 LINC02526 NECAP1P2 TMEM278 RN7SL430P SHISA3 RPS3AP37 RPS2P20 JCHAIN CCL2 DUX4L37
SERPINE1 RN7SL726P LINC02601 XPOTP1 KRT18P21 HBM CXCL8 LOC100132874 SMIM32 COX6CP14 RPL7P24 TSPY3 LINC00626 AGAP1-IT1 ZNF849P TVP23CP1 RPS5P2 RN7SL648P RNU1-51P SNORA1 RPL7P57 CASP12 RPL7P35 LOC100419679 MTND4P26
CXCL13 TOMM20P3 H2BP9 DYNLT5 PGBD3P4 CLEC4OP GSTA6P LINC02251 KRT18P39 PTGS2 MPHOSPH10P3 LINC02343 LOC101929538 RPL21P32 IL1RAPL1 RN7SL187P PSMC2P1 FLJ42393 LOC442041 WASIR1 RPL3P1 HTN1 LOC101929022 OR3A4P TUBB8P6
TRPC4 RN7SL809P TNF OR2AJ1 ART4 TM4SF1 ARL14EPP1 RPL36AP21 RGS13 LOC392555 RPL22P7 VHLL RPS4XP8 RPL21P65 TM4SF18 LINC01615 SNRPGP14 HBD NACA3P HBA2 LRP1-AS FAM180B TMEM244 TAS2R50 LOC105375166

Down-regulated or lower (250):
MARK2P4, OR4M2, SCARNA18, KRTAP11-1, NUCB1-AS1, RPL21P129, OR4S2, RN7SKP169, DNAJB6P4, OR5H3P, LINC00457, OR7G3, RPS8P7, DNTT, KRTAP10-3, MTCO2P23, ZNF736P10Y, CTAGE15, FETUB, HSPA8P17, OR5M6P, OR4C3, OR2L9P, DCD, SDAD1P4,
ADAM3A, AK6P2, MTND5P31, MRGPRX11P, KRTAP6-1, LOC101930041, KRT2, KRTAP19-3, RN7SL555P, KRTAP3-3, LOC100287498, TRPC6P1, LOC340512, TRIM51CP, TRIM63, RN7SL652P, LCE1A, LINC02483, PKP1, LOC101928201, RN7SL197P, MED15P3, LINC02239, RNU6-1, LOC101927450,
MUCL1, ETDB, IP6K3, OR2AG1, LOC101928596, OR7E109P, LORICRIN, VENTXP2, TMPRSS11B, LCE2D, RPL13P10, APCS, LIPM, ADH7, OR5M3, KRTAP8-1, SLITRK1, HTN3, SFN, SERPINA12, LINC02459, MTND5P32, SLC10A2, OR4V1P, MXRA5Y,
SETSIP, LINC01845, RNA5SP438, KRTAP10-12, LINC00273, ALDH3B2, IL9, RNU5E-4P, PRAMEF7, HS6ST2-AS1, DUX4L16, OR2V1, OR8F1P, LY86, LOC100421091, KRTAP4-9, IL2, KRTAP12-1, MTATP8P2, KRTAP1-5, FGFR3P3, LINC01761, DUX4L18, NDUFA12P1, LOC102724594,
CRYGEP, OR7E108P, TAAR3P, RPS24P4, TMEM82, PICSAR, LINC02565, RDH8, MLC1, SERPINA9, OR4K13, CDSN, SALL4P5, AHCYP4, LCE1C, OR52E8, GPR151, BNIP3P3, SNORA80A, LINC01985, OR2C1, OR7E130P, KRTAP4-7, RPS23P2, LCE2B,
HMGB1P39, FAM197Y2, KRTAP1-3, TRIM51BP, PWP2, LOC100128248, TACSTD2, LOC100289206, SLURP1, OR7E99P, PCNPP2, ASS1P14, IL38, FRMD7, LOC100134391, KLK9, MIRLET7A1HG, PRB4, LINC00561, SLC22A24, TUBA3E, USF1P1, LOC101928009, KRTAP19-8, RN7SKP49,
KRTAP10-5, OR2G1P, PPP1R11P2, KPRP, JTBP1, OR4C6, KRTAP10-10, CLPTM1LP1, FAM230E, RN7SL321P, POF1B, RPS10P31, RNU6-841P, RPL7P13, MMP7, LCE1D, SPDYE17, LINC02686, LOC100653233, KRT1, SPRR2E, LOC101928881, KRTAP16-1, DSC1, OR5P3,
CYP2A7P1, RPS23P5, TAAR2, HTR1A, OR4C12, SPP2, OR1M1, LINC02523, LINC02017, RPL17P16, OR9A4, LOC101928618, INSL4, OR14C36, TAAR5, NIFKP7, GGTLC4P, OR7E158P, CLDN17, LCE1F, PLPPR5-AS1, ANKRD60, KPLCE, CHCHD4P5, OR4E2,
KRT18P20, OR7E129P, OR1I1, UNC93A, C6orf15, KRT39, MIR548XHG, CALML5, REG1B, RNU6-460P, KRTAP2-3, OR5AR1, DAZ1, MIR205HG, MTND5P27, RN7SL329P, LINC01701, SMARCE1P3, RN7SL817P, RN7SKP210, LINC00911, LINC01651, MTCYBP23, RNA5SP258, CCT5P2,
FLG2, MTND1P20, KRT14, KRT8P8, OR4F28P, LILRP2, OR4C45, KRTAP3-1, OR10G3, LINC01201, TRMT112P5, RPS3AP49, OR10G7, LOC402279, RPL12P20, LOC102724710, LOC105370024, LCE1B, OR4F2P, TCP11X1, LCE1E, FGFBP1, LINC01826, GATD3, EEF1A1P22
